Disease: hypomyelinating leukodystrophy 22
Species: Xenopus laevis
Database: Alliance of Genome Resources disease annotations
Description: A hypomyelinating leukodystrophy characterized by global developmental delay with mildly impaired intellectual development, motor impairment with limited or no ability to walk, and dysarthria that has material basis in heterozygous mutation in the CLDN11 gene on chromosome 3q26.
Identifier: DOID:0070402
Synonyms: HLD22
Parent terms: is a autosomal dominant disease; is a hypomyelinating leukodystrophy
Evidence codes: IEA electronic annotation

Associated genes (2):
- cldn11.L (claudin 11 (oligodendrocyte transmembrane protein) L homeolog): implicated via orthology, IEA based on CLDN11 (Hsa)
- cldn11.S (claudin 11 (oligodendrocyte transmembrane protein) S homeolog): implicated via orthology, IEA based on CLDN11 (Hsa)
